# retinitis pigmentosa 105

Organism: Rattus norvegicus
Source: Rat Genome Database disease ontology annotations
Evidence codes: ISO sequence orthology

A retinitis pigmentosa that is charaterized by onset of night blindness and/or loss of peripheral vision in adolescence and that has material basis in heterozygous mutation in the RNU6-8 gene on chromosome 14q12.

Genes annotated directly (1):
- Rnu6-8 (RNA, U6 small nuclear 8): ISO from ClinVar; ISO from OMIM

Identifier: DOID:0051096
Parent terms: is a autosomal dominant disease; is a retinitis pigmentosa
